Gene list: PMC10363146-41598 2023 38681 MOESM1 ESM.pdf-338-NR4A1 NR4A1
Species: Homo sapiens
Database: Enrichr library Rummagene transcription factors
Study: PMC10363146
Set type: gene sets mined from supplementary tables of open-access papers
Resource: https://rummagene.com/

Genes (29):
- ARC (activity regulated cytoskeleton associated protein)
- BCL3 (BCL3 transcription coactivator)
- BMP2 (bone morphogenetic protein 2)
- DNAJA1 (DnaJ heat shock protein family (Hsp40) member A1)
- ELL (elongation factor for RNA polymerase II)
- ELOA (elongin A)
- FOXC2 (forkhead box C2)
- GADD45B (growth arrest and DNA damage inducible beta)
- HNRNPU (heterogeneous nuclear ribonucleoprotein U)
- ITPKC (inositol-trisphosphate 3-kinase C)
- ITPRIP (inositol 1,4,5-trisphosphate receptor interacting protein)
- JMJD6 (jumonji domain containing 6, arginine demethylase and lysine hydroxylase)
- LYAR (Ly1 antibody reactive)
- MEX3D (mex-3 RNA binding family member D)
- MIDN (midnolin)
- NCBP3 (nuclear cap binding subunit 3)
- PIM1 (Pim-1 proto-oncogene, serine/threonine kinase)
- PRPF4 (pre-mRNA splicing tri-snRNP complex factor PRPF4)
- RFX2 (regulatory factor X2)
- RIPK1 (receptor interacting serine/threonine kinase 1)
- SF1 (splicing factor 1)
- SNAI1 (snail family transcriptional repressor 1)
- SOCS3 (suppressor of cytokine signaling 3)
- TNFRSF10A (TNF receptor superfamily member 10a)
- TNFRSF10B (TNF receptor superfamily member 10b)
- TNFRSF10C (TNF receptor superfamily member 10c)
- TNFRSF10D (TNF receptor superfamily member 10d)
- TSC22D2 (TSC22 domain family member 2)
- ZNF830 (zinc finger protein 830)
